Gene list: MP:0004101 abnormal brain interneuron morphology
Species: Mus musculus
Database: Enrichr library MGI Mammalian Phenotype 2017
Set type: genes associated with a phenotype

Genes (25):
Lrpap1, Slc12a5, Dgcr8, Gsx2, Phox2b, Lhx6, Cntnap2, Cadps2, Arx, Plaur, Klk8, Rora, Chrna7, Olig1, Pdyn, Dcx, Dlx1as, Robo2, Zfp365, Bdnf, Mycbp2, Satb1, Tubb2b, Gad1, Brinp1
